Set: MLS003171503 CTD 00005801
Species: Homo sapiens
Database: Enrichr library DSigDB
Set type: genes related to a drug: targets, kinase assay hits, perturbation signatures and literature links
Resource: http://tanlab.ucdenver.edu/DSigDB/DSigDBv1.0/

Genes (17):
ABCB1, ABL1, ATAD5, BCL2L1, CDKN1A, CES2, CFTR, CYP3A4, FBL, HIF1A, IL1B, PARP1, POLR2A, SLC38A2, TDP1, TNF, TYMS
